Organism: Homo sapiens
Source: Harmonizome dataset Pathway Commons Protein-Protein Interactions
Set type: interacting protein
Association: protein-protein associations from low-throughput or high-throughput protein-protein interaction data
Measurement: association by data aggregation

Genes (228):
ABCC4 ACTN4 ADAM10 ADD1 ADGRL4 AGR2 AKT1 ANXA1 ANXA2 ANXA6 AP1B1 AP2A2 AP2B1 AP4M1 ARHGEF10L ATP1A1 ATP1B3 ATP6V0A1 ATP6V0A2 ATP6V1A ATP6V1B1 ATP6V1B2 ATP6V1C1 ATP6V1D ATP6V1E1
ATP6V1G1 ATP6V1H BANF1 BPNT1 BSG CAMK2G CAND1 CAPZB CD19 CD40 CD44 CD47 CD59 CD81 CD82 CD9 CDC42 CDCP1 CHMP1A CHMP1B CHMP2B CHMP3 CHMP4B CHMP5 CLDND1
CLTA CLTC COBLL1 CST4 CSTA CTNNA1 CTSD DAAM1 DNAJC13 DNAJC5 DNM2 DSTN DTYMK EHD1 EIF3M EMP1 EMP3 ENO1 EPB41L1 EPCAM EZR FAP FCHO2 FLNA FLNB
FLNC FLOT1 FTH1 GALK1 GBA1 GET3 GGH GLMP GNB1 GPA33 HGSNAT HLA-A HLA-DMB HLA-DOB HLA-DRA HLA-DRB1 ICAM2 IGF2BP2 IGLL1 IGSF8 IL13RA2 ILF3 IQGAP1 IST1 ITGA2
ITGA3 ITGA4 ITGA6 ITGAM ITGAV ITGB1 ITGB2 ITGB4 ITGB5 IWS1 KIT KRAS LAMP1 LAMP2 LAMTOR1 LNPEP LPCAT2 MAPRE1 MCAM MIF MITD1 MME MOGS MPZL1 MPZL2
MSN MUC13 MYL12A MYL6 MYL6B MYO1A MYO1B MYO1D MYO3B MYOF NCSTN NPC1 NPM1 NPTN PACC1 PDCD10 PDIA6 PHACTR4 PI4K2A PI4KA PIP PITPNB PKP4 PLBD1 PLCB3
PLEC PLPP2 PRKDC PRNP PTGES2 PTGFRN PTPRJ PTTG1IP RAB12 RAB14 RAB15 RAB1A RAB22A RAB35 RAB5C RAB6A RAB7A RAC1 RAC2 RALB RDX RHOB RNF13 RRAS RSU1
S100A11 SCARB2 SDCBP SERPINA3 SLC11A2 SLC12A2 SLC15A4 SLC1A5 SLC25A11 SLC29A1 SLC2A1 SLC2A14 SLC2A3 SLC35F6 SLC36A4 SLC3A2 SLC43A3 SLC44A1 SLC46A1 SLC7A1 SLC9A7 SLCO3A1 SPPL2A SPTAN1 SPTBN1
SRC SRF SRP14 STOM STX8 SYNGR2 SYPL1 TACSTD2 TFRC TIMP1 TM9SF1 TMEM181 TMEM192 TMEM87A TMOD3 TOMM34 TOMM70 TSC1 TSPAN14 TSPAN3 TSPAN9 UBC UBQLN2 VAMP7 VAMP8
VKORC1 VTI1B WASHC4

Gene list: CD63
CD63 molecule. The protein encoded by this gene is a member of the transmembrane 4 superfamily, also known as the tetraspanin family. Most of these members are cell-surface proteins that are characterized by the presence of four hydrophobic domains. The proteins mediate signal transduction events that play a role in the regulation of cell development, activation, growth and motility. The encoded protein is a cell surface glycoprotein that is known to complex with integrins. It may function as a blood platelet activation marker. Deficiency of this protein is associated with Hermansky-Pudlak syndrome. Also this gene has been associated with tumor progression. Alternative splicing results in multiple transcript variants encoding different protein isoforms. [provided by RefSeq, Apr 2012] (NCBI Entrez Gene Database, 967)
Link: http://www.ncbi.nlm.nih.gov/gene/967
